Disease: Generalized Arterial Calcification of Infancy, 1
Species: Rattus norvegicus
Database: Rat Genome Database disease ontology annotations
Identifier: DOID:9006958
Synonyms: GACI1
Parent terms: is a arterial calcification of infancy
Evidence codes: ISO sequence orthology

Genes annotated directly (1):
- Enpp1 (ectonucleotide pyrophosphatase/phosphodiesterase 1): ISO from ClinVar PMID:10480624 | susceptibility, ISO from OMIM
